Organism: Mus musculus
Source: MSigDB 2026.2.Mm, Mammalian Phenotype Ontology

Members (16):
- Kmt2a (lysine (K)-specific methyltransferase 2A)
- Hoxd11 (homeobox D11)
- Rpl38 (ribosomal protein L38)
- Pcgf2 (polycomb group ring finger 2)
- Mir196a-2 (microRNA 196a-2)
- Asxl2 (ASXL transcriptional regulator 2)
- Ndrg2 (N-myc downstream regulated gene 2)
- Hoxa11 (homeobox A11)
- Fgfr1 (fibroblast growth factor receptor 1)
- Hoxa10 (homeobox A10)
- Hoxc8 (homeobox C8)
- Acvr2b (activin receptor IIB)
- Wnt3a (WNT family member 3A)
- Zbtb16 (zinc finger and BTB domain containing 16)
- Hoxd9 (homeobox D9)
- Mir196b (microRNA 196b)

Set: MP_SACRAL_VERTEBRAL_TRANSFORMATION
homeotic transformation of any sacral vertebrae to adopt the fate of another vertebrae
Exact source: MP:0004617
